Organism: Mus musculus
Source: Alliance of Genome Resources disease annotations
Evidence codes: IEA electronic annotation

Associated genes (2):
- Apcdd1 (adenomatosis polyposis coli down-regulated 1): implicated via orthology, IEA based on APCDD1 (Hsa)
- Snrpe (small nuclear ribonucleoprotein E): implicated via orthology, IEA based on SNRPE (Hsa)

Disease: hypotrichosis 1
A hypotrichosis that has material basis in a autosomal dominant mutation of the APCDD1 gene on chromosome 18p11.22.
Identifier: DOID:0110698
Synonyms: APCDD1-RELATED CONDITION; hereditary generalized hypotrichosis simplex; hereditary generelized hypotrichosis simplex; hereditary hypotrichosis simplex; HHS; HTS
Parent terms: is a autosomal dominant disease; is a hypotrichosis
